Structure: Z1.appaaa hermaphrodite
Species: Caenorhabditis elegans
Database: Alliance of Genome Resources curated wild-type expression
Description: Anterior epithelial sheath cell of proximal arms, have muscle fibers, of pedigree Z1.appaaa.
Identifier: WBbt:0004498
Parent terms: is a anterior epithelial sheath cell of proximal gonadal arms

Genes expressed here (1):
- lin-12 (lin-12/Notch intracellular domain): (Nematoda Life Stage, in situ reporter) PMID:8647389
